Organism: Xenopus tropicalis
Source: Gene Ontology annotations
Aspect: cellular component
Evidence codes: IBA biological aspect of ancestor

Genes annotated directly (1):
- taf1c (TATA-box binding protein associated factor, RNA polymerase I subunit C): is active in, IBA

GO term: fibrillar center
A structure found most metazoan nucleoli, but not usually found in lower eukaryotes; surrounded by the dense fibrillar component; the zone of transcription from multiple copies of the pre-rRNA genes is in the border region between these two structures.
Identifier: GO:0001650
Synonyms: fibrillar centre
Parent terms: is a cellular anatomical structure; part of nucleolus
